Organism: Homo sapiens
Source: Enrichr library Rummagene signatures
Set type: gene sets mined from supplementary tables of open-access papers
Resource: https://rummagene.com/

Labelled up (11):
- CP (ceruloplasmin)
- KLF1 (KLF transcription factor 1)
- MEGF10 (multiple EGF like domains 10)
- PNMA2 (PNMA family member 2)
- POU3F2 (POU class 3 homeobox 2)
- RBP4 (retinol binding protein 4)
- RFX4 (regulatory factor X4)
- SLC1A2 (solute carrier family 1 member 2)
- TIMP3 (TIMP metallopeptidase inhibitor 3)
- TNNI2 (troponin I2, fast skeletal type)
- WT1 (WT1 transcription factor)

Set: PMC4471824-mmc4.xlsx-Up-Downregulated Genes-Unnamed 16
Study: PMC4471824
